# Burns

Organism: Homo sapiens
Source: miEAA, HMDD precursor

microRNAs (5):
hsa-mir-663a, hsa-mir-150, hsa-mir-203a, hsa-mir-23b, hsa-mir-107
